Organism: Homo sapiens
Source: Rat Genome Database Pathway Ontology annotations
Evidence codes: EXP inferred from experiment; ISO sequence orthology; TAS traceable author statement

Genes annotated directly (8):
- CASP7 (caspase 7): TAS PMID:19239902
- CASP3 (caspase 3): EXP from PID; TAS PMID:19239902
- BID (BH3 interacting domain death agonist): EXP from PID; TAS PMID:19239902; ISO PMID:18090083
- CFLAR (CASP8 and FADD like apoptosis regulator): EXP from PID; TAS PMID:19239902; ISO PMID:19107989
- FASLG (Fas ligand): EXP from PID; TAS PMID:19239902; ISO PMID:18090083
- FADD (Fas associated via death domain): EXP from PID; TAS PMID:19239902
- FAS (Fas cell surface death receptor): EXP from PID; TAS PMID:19239902; ISO PMID:18090083; 1 more
- CASP8 (caspase 8): EXP from PID; TAS PMID:19239902; ISO PMID:18090083

Genes annotated directly: EXP from PID (31):
- AKT1 (AKT serine/threonine kinase 1)
- BIRC2 (baculoviral IAP repeat containing 2)
- BIRC3 (baculoviral IAP repeat containing 3)
- BTK (Bruton tyrosine kinase)
- CASP10 (caspase 10)
- CHUK (component of inhibitor of nuclear factor kappa B kinase complex)
- CLTC (clathrin heavy chain)
- EZR (ezrin)
- FAIM2 (Fas apoptotic inhibitory molecule 2)
- IKBKB (inhibitor of nuclear factor kappa B kinase subunit beta)
- IKBKG (inhibitor of nuclear factor kappa B kinase regulatory subunit gamma)
- MAP2K6 (mitogen-activated protein kinase kinase 6)
- MAP2K7 (mitogen-activated protein kinase kinase 7)
- MAP3K1 (mitogen-activated protein kinase kinase kinase 1)
- MAPK10 (mitogen-activated protein kinase 10)
- MAPK11 (mitogen-activated protein kinase 11)
- MAPK14 (mitogen-activated protein kinase 14)
- MAPK8 (mitogen-activated protein kinase 8)
- MAPK9 (mitogen-activated protein kinase 9)
- PDPK1 (3-phosphoinositide dependent protein kinase 1)
- PIK3CA (phosphatidylinositol-4,5-bisphosphate 3-kinase catalytic subunit alpha)
- PIK3CB (phosphatidylinositol-4,5-bisphosphate 3-kinase catalytic subunit beta)
- PIK3CD (phosphatidylinositol-4,5-bisphosphate 3-kinase catalytic subunit delta)
- PIK3R1 (phosphoinositide-3-kinase regulatory subunit 1)
- PIK3R2 (phosphoinositide-3-kinase regulatory subunit 2)
- PIK3R3 (phosphoinositide-3-kinase regulatory subunit 3)
- RFC1 (replication factor C subunit 1)
- RIPK1 (receptor interacting serine/threonine kinase 1)
- SMPD1 (sphingomyelin phosphodiesterase 1)
- SRC (SRC proto-oncogene, non-receptor tyrosine kinase)
- SYK (spleen associated tyrosine kinase)

Pathway: FasL mediated signaling pathway
Fas ligand binding to its receptor triggers a conformational change that allows the receptor to assemble a signaling complex known as DISC, followed by recruitment of pro-caspase-8 and activation of caspase-3 and -7. It is believed that Fas-mediated signaling to elicit apoptosis follows two routes.
Identifier: PW:0000681
Parent terms: is a extrinsic apoptotic pathway; is a tumor necrosis factor superfamily mediated signaling pathway
